Pancreatic adenoma
Homo sapiens, Enrichr library Rare Diseases AutoRIF ARCHS4 Predictions

Set type: genes associated with a disease
Resource: https://amp.pharm.mssm.edu/geneshot/

Genes (200):
UNC93B1, CTSZ, SLC25A47, ITIH4, LILRB5, ADORA2A, SDS, SRC, LILRB4, NFE2L2, C1S, C1QC, PSAP, TNFAIP2, SOD2, METRNL, TPRA1, NIPAL4, PIM3, RAB7B, SCPEP1, RP5-966M1.6, SLC22A1, STEAP3, PPIF,
PIK3R5, HEXB, SPHK1, EPHX1, ABCD1, TRIP10, FLVCR2, TOM1, EPOP, CREG1, MAPKAPK2, FOSL2, CD274, CCRL2, GPR132, LGMN, SERPINB2, PFKFB3, KMO, CYP2E1, HELZ2, RNASE1, CYP27A1, DRAM1, C3P1,
TMEM51, FOLR2, RAB20, GYS2, LAMP1, SLC2A6, ACSM5, MBL2, AMPD3, ACSL1, CTSD, TRIM25, IL27, CHMP4B, HPR, NEURL3, CXCL2, FTH1, IFNGR2, CYP2C8, EMILIN2, CFHR4, TMBIM1, IER3, MMP19,
NFKB2, BCL3, SLCO1B1, F9, MSC, ATP13A3, TNFRSF1B, CFHR5, C1QA, SRXN1, ADH1A, CD68, APOA5, CLCF1, RIPK1, PML, TAT, IL10, SLC15A3, MGAT1, ADH1B, CTSL, SDC4, CCL3L3, EHD1,
GPR84, C6, RP11-295K3.1, SLAMF1, AFM, RASL11A, MAP2K3, ABTB2, CCR5, CXCL8, RNF19B, C9, GRINA, OASL, SOCS3, SERPINB8, SLC43A3, CD163, DHX58, CH507-9B2.1, ARHGAP31, CYP1B1, ZNFX1, LILRB2, MMP9,
MTND4P20, OGFR, PLEKHM2, TICAM1, G0S2, CYP2C9, CD40, GRAMD1A, ZC3H12A, RELB, SBNO2, BCL2A1, KCNN4, NFKBIE, SQOR, TNIP3, GAA, XXBAC-BPG116M5.17, ICAM1, MAT1A, CFHR3, PTPN1, BCAP31, FCGRT, LACTB,
PLAUR, GM2A, S100A11, DUSP5, NR1H3, NUCB1, IL1RN, CTSB, NPC2, ACOD1, CXCL3, CEBPB, IL15RA, NINJ1, IL6, RAB5C, INSIG1, PXDC1, C4BPA, CCL3, SIRPA, UROC1, SDF4, SPSB1, C8B,
IL1B, FTL, OSGIN1, IRAK2, C1R, USP12, SOCS1, CYP4A11, TNIP1, PLG, NFKB1, C8A, SNX9, STX11, ITIH1, SLAMF7, HSD17B6, SQSTM1, TSPAN4, TNFSF9, SIGLEC1, TRAF1, GRN, TNFAIP8, MAN2B1
